Organism: Homo sapiens
Source: Rat Genome Database Pathway Ontology annotations
Evidence codes: ISO sequence orthology; TAS traceable author statement

Genes annotated directly (27):
- MAFF (MAF bZIP transcription factor F): TAS PMID:24647116
- SKP1 (S-phase kinase associated protein 1): TAS PMID:24647116
- PTEN (phosphatase and tensin homolog): TAS PMID:25937177
- NCOA3 (nuclear receptor coactivator 3): TAS PMID:24647116
- SIAH2 (siah E3 ubiquitin protein ligase 2): TAS PMID:24647116
- GSK3A (glycogen synthase kinase 3 alpha): TAS PMID:25937177
- CHD6 (chromodomain helicase DNA binding protein 6): TAS PMID:24647116
- RBX1 (ring-box 1): TAS PMID:24647116
- CREBBP (CREB binding lysine acetyltransferase): TAS PMID:24647116
- BRCA1 (BRCA1 DNA repair associated): TAS PMID:24647116
- NQO1 (NAD(P)H quinone dehydrogenase 1): ISO PMID:31432116; ISO PMID:31889292
- GADD45GIP1 (GADD45G interacting protein 1): TAS PMID:24647116
- CDKN1A (cyclin dependent kinase inhibitor 1A): TAS PMID:24647116
- PALB2 (partner and localizer of BRCA2): TAS PMID:24647116
- PGAM5 (PGAM family member 5, mitochondrial serine/threonine protein phosphatase): TAS PMID:24647116
- KEAP1 (kelch like ECH associated protein 1): TAS PMID:24647116; TAS PMID:26419687; ISO PMID:20026152
- MAFG (MAF bZIP transcription factor G): TAS PMID:24647116
- IKBKB (inhibitor of nuclear factor kappa B kinase subunit beta): TAS PMID:24647116
- MAFK (MAF bZIP transcription factor K): TAS PMID:24647116
- CUL3 (cullin 3): TAS PMID:24647116
- NFE2L2 (NFE2 like bZIP transcription factor 2): TAS PMID:24647116; TAS PMID:25937177; TAS PMID:26419687
- DPP3 (dipeptidyl peptidase 3): TAS PMID:24647116
- GSK3B (glycogen synthase kinase 3 beta): TAS PMID:25937177
- CUL1 (cullin 1): TAS PMID:24647116
- BTRC (beta-transducin repeat containing E3 ubiquitin protein ligase): TAS PMID:24647116; TAS PMID:25937177
- SQSTM1 (sequestosome 1): TAS PMID:24647116
- RNF4 (ring finger protein 4): TAS PMID:24647116

Pathway: nuclear factor, erythroid 2 like 2 signaling pathway
Nuclear factor, 2 like 2 (Nfe2l2, also known as Nrf2) signaling pathway is one of the most important regulator of antioxidant and/or electrophilic stress responses. Upon activation, Nfe2l2 induces the expression of antioxidant, xenobiotic metabolism, and cytoprotective genes, among others. Deregulation of the pathway has been associated with various conditions, including neurodegeneration and cancer.
Identifier: PW:0000369
Synonyms: Nrf2 signaling pathway
Parent terms: is a cellular detoxification pathway; is a oxidative stress response pathway; is a transcription factor mediated signaling pathway; is a xenobiotic metabolic pathway; is a transcription pathway via transcription factor mediated signaling
